microRNA set: APEH
Species: Homo sapiens
Database: miEAA, NPInter mature

microRNAs (3):
hsa-miR-615-3p, hsa-miR-186-3p, hsa-miR-193b-3p
